Organism: Homo sapiens
Source: Harmonizome dataset GO Biological Process Annotations 2025
Set type: biological process
Association: gene-biological process associations from curated gene annotations
Measurement: association by literature curation

Genes (2):
KLKB1, F12

Gene set: Factor XII activation
Any process that activates Factor XII (Hageman factor). Factor XII is a protein synthesized by the liver that circulates in an inactive form until it encounters collagen or basement membrane or activated platelets (as occurs at the site of endothelial injury). Factor XII then undergoes a conformational change (becoming factor XIIa), exposing an active serine center that can subsequently cleave protein substrates and activate a variety of mediator systems. Factor XII is a participant in the clotting cascade as well as the kinin cascade. (Gene Ontology, GO_0002542)
Link: http://amigo.geneontology.org/amigo/term/GO:0002542
